# amp-activated protein kinase complex

Organism: Homo sapiens
Source: Harmonizome dataset COMPARTMENTS Text-mining Protein Localization Evidence Scores
Set type: cellular component
Association: protein-cellular component associations from automated text-mining of biomedical literature
Measurement: association by text-mining

A protein complex that possesses AMP-dependent protein kinase activity. (Gene Ontology, GO_0031588)

Genes (47):
- SLK (STE20 like kinase)
- NUAK2 (NUAK family kinase 2)
- STK11 (serine/threonine kinase 11)
- PRKAB2 (protein kinase AMP-activated non-catalytic subunit beta 2)
- CAB39 (calcium binding protein 39)
- PRKAB1 (protein kinase AMP-activated non-catalytic subunit beta 1)
- ISYNA1 (inositol-3-phosphate synthase 1)
- FNIP2 (folliculin interacting protein 2)
- FNIP1 (folliculin interacting protein 1)
- HK2 (hexokinase 2)
- MTNAP1 (mitochondrial nucleoid associated protein 1)
- CRBN (cereblon)
- DCLRE1C (DNA cross-link repair 1C)
- STRADA (STE20 related adaptor alpha)
- SIK2 (salt inducible kinase 2)
- PRKAG2 (protein kinase AMP-activated non-catalytic subunit gamma 2)
- SOS2 (SOS Ras/Rho guanine nucleotide exchange factor 2)
- ATIC (5-aminoimidazole-4-carboxamide ribonucleotide formyltransferase/IMP cyclohydrolase)
- PRDM2 (PR/SET domain 2)
- FLCN (folliculin)
- ADK (adenosine kinase)
- TRIP6 (thyroid hormone receptor interactor 6)
- AXIN1 (axin 1)
- PIAS4 (protein inhibitor of activated STAT 4)
- CAMKK2 (calcium/calmodulin dependent protein kinase kinase 2)
- TPT1 (tumor protein, translationally-controlled 1)
- STK4 (serine/threonine kinase 4)
- PRP4K (pre-mRNA processing factor kinase PRP4K)
- FOXG1 (forkhead box G1)
- TLK1 (tousled like kinase 1)
- MAP4K5 (mitogen-activated protein kinase kinase kinase kinase 5)
- PRKD3 (protein kinase D3)
- EIF2AK4 (eukaryotic translation initiation factor 2 alpha kinase 4)
- H3-7 (H3.7 histone (putative))
- H3-3A (H3.3 histone A)
- H3-3B (H3.3 histone B)
- SUMO3 (small ubiquitin like modifier 3)
- SUMO2 (small ubiquitin like modifier 2)
- DYRK1A (dual specificity tyrosine phosphorylation regulated kinase 1A)
- MARK2 (microtubule affinity regulating kinase 2)
- CAMK2B (calcium/calmodulin dependent protein kinase II beta)
- HMGA1 (high mobility group AT-hook 1)
- PLK4 (polo like kinase 4)
- PIK3C3 (phosphatidylinositol 3-kinase catalytic subunit type 3)
- MTOR (mechanistic target of rapamycin kinase)
- UBE2K (ubiquitin conjugating enzyme E2 K)
- ZYX (zyxin)
